Set: PMC8106678-41419 2021 3739 MOESM5 ESM.xlsx-up shFTO Vs Control-Unnamed 8
Species: Homo sapiens
Database: Enrichr library Rummagene signatures
Study: PMC8106678
Set type: gene sets mined from supplementary tables of open-access papers
Resource: https://rummagene.com/

Labelled up (554):
TMPRSS2, LRRC31, GPR37, NSF, STEAP1B, FUT2BP, PCED1A, IFI27, NAPA, MINDY4, CHRFAM7A, EVL, RABL2B, HECTD4, LRATD1, NPNT, PLA1A, CRAT, TLL2, CCDC14, ACSL5, PFKM, C5, NSMAF, TM7SF2,
HSP90B2P, OPRK1, TM9SF2, MME, TMEM205, SLC36A1, TRIB1, ILDR1, ARMCX6, HGSNAT, AKR1C2, LRRN1, SDSL, ENGASE, RBM28, H3C14, CKMT1A, STON1-GTF2A1L, WNK2, IGSF9, BAG4, RALGAPA2, KIF3B, PCP2, RIN2,
HSP90B1, TRMT10C, CTSH, PON1, KIFC2, PLOD2, RNF41, ANKS1B, CYB5A, RB1CC1, RBM47, CYP2C9, GAA, GSTA2, CNNM3, METTL8, OMP, ZC3H6, HMGN5, CHCHD1, APOE, SLC17A4, RAB17, STK11IP, GPM6A,
HSPB1, TM4SF20, STEAP1, DNMBP, JUND, BAIAP2L2, BAHCC1, RPL22L1, LTN1, ASRGL1, PLXND1, TDRD1, CACNB3, ABCB7, SLC22A23, SACK1H, NAALADL2, LRRC40, HNRNPL, POSTN, CAPN5, MTREX, ALG10B, UGT2B11, AR,
LRRC4C, ALDH1A1, STON1, TDRP, GSTA3, H2AC4, EPHA5, CERS6, CDH11, SSBP3, SET, CPLX1, FOLH1B, CTAGE4, PRKAR2B, SERP1, GRIN3A, FCGR2B, P3H2, KLHL24, PTMS, COL12A1, UGT2B7, ST6GAL1, GGT1,
LGALS3BP, FCGR3A, CRISPLD1, CKAP4, MYBPC1, LXN, GFM1, PDIA3, PCDH7, PDK4, CITED4, PGGHG, SUGCT, CTAGE15, SSTR1, SLC38A11, IRS2, OGA, NDUFB2, MXD4, DDRGK1, SMARCA4, RIMBP2, SPINK1, PLIN4,
ISX, THY1, FGFR1, LZTS3, USP51, ADAMTS1, HSPA1L, SLC35E2A, KDM5A, PIK3IP1, CP, PHF6, ZFTRAF1, ACOX1, CKMT1B, C1QA, IER2, GSC, DNAJC22, VGF, DEGS2, SFTPA2, CRACR2A, MT1X, SPTLC2,
BCL7A, KCNJ3, IRX3, HLA-DRB3, RORB, XKR6, TP53INP1, FN1, NRBP2, NSD3, NRN1, APOC1, CROT, ASB9, DECR1, UGT2B10, ARC, SLC44A4, PDLIM5, TOLLIP, ELL3, SLC17A1, TMEM168, KLHL28, RABL6,
PGRMC1, PODXL2, HLA-DRB1, RPS3, PEX6, FGF13, TEAD2, SDK1, SLC13A3, FCGR3B, GPR35, KLF6, CPNE7, MRC1, SARS2, MUC13, DTNB, SOX4, B2M, TP53I11, PNPLA7, GGT6, FUT2, P4HB, STAT6,
UCKL1, IFRD1, TMEM98, SLC7A8, PPP4R1, HES6, PRKAG2, UGT2B28, MAGEH1, PRRT2, CREB3L2, DDAH1, SLC35E2B, GLYCTK, MTAP, COBLL1, PDIA4, ZNF775, TBX1, DDC, RAMP1, OPLAH, PARP10, RYR2, HMX1,
GPNMB, GSDMD, CLRN3, VWA2, ARMCX3, ENPP2, RETREG1, GGTLC2, RALA, DUSP2, THBS4, ANKRD50, GGT2P, FOLH1, MIA2, GOLIM4, COL26A1, CBS, TUBB2B, MGST2, GNA11, RNF128, SERPINI1, HSPA1B, GSTA1,
RPS21, TMEM35B, OAS1, FCGRT, PLA2G2A, TSPYL2, HOXC11, AKR1C1, LGMN, ASB8, FPR3, ERLIN2, TCIM, NOMO3, UGT2B15, HMX3, HSPG2, TOR1B, PRKCD, PHF13, GMPR, SH3RF1, CHRNA2, PPP1R3D, PRLR,
RPL18A, CTAGE8, TM9SF4, DGAT2, RPL31, SLC45A4, ZNF322, METTL27, CHST8, H3C13, TSPOAP1, CDH26, KIF13B, ERP27, CTAGE6, CD81, HMGB1, COMP, ACP3, MCF2L, PLPP6, GGTLC1, SLC16A1, ZBTB10, ZNF124,
HSP90AA1, CFC1B, CLDN12, PTP4A1, MEX3C, TTC34, NCAM2, FABP7, LENG9, OAS2, UTP23, H2AC7, DNASE1, LRP1, MTDH, FPR2, DIPK2A, UQCRQ, SLC12A9, DPCD, LRP2, CD163, ZNF136, ADRB2, CYP2C19,
DPP4, CDH17, BPTF, PLPP1, UGT2B17, SLC45A3, COL3A1, NOMO1, PARP9, MEX3A, NDRG1, MARS2, STEAP2, CHRM1, CCNG1, TYROBP, PBLD, COX6C, H3C2, VSIG4, TLR7, LAPTM4B, CD47, PI15, LBH,
PLIN5, TEX264, SORD, RPRML, FOCAD, ANKLE2, KLB, FCGR2A, ZNF670, SELENBP1, KCTD14, CGREF1, SLC37A3, HBP1, NCOA2, IFI27L1, PMEPA1, B3GNT6, MLF2, AKR1C3, SCX, SYBU, PKDCC, ATP8A1, F5,
EPHX2, H3C15, EEF1D, HLA-DRB4, WDR97, THEM6, TCEA3, TM2D2, CLU, DTX3L, RTTN, HELZ2, IGFBP2, CLEC11A, SFTPA1, TMEM38A, DAB2, CD320, PLPP5, EFNB2, KLK15, C1QC, IFI27L2, PDIA2, NAP1L2,
MDK, AIFM1, FZD5, IMPA1, BTG1, SUSD4, MYO16, LRG1, RPL7, SOAT1, MAOA, CYP2C18, YY1, STK11, LRIG1, HCN1, CRABP2, SGK2, FCGR2C, PTCH1, PLIN2, GGT3P, ADD3, FRAT2, CENPV,
MED20, SLC33A2, SLC35E1, COL1A1, PTGR1, IFT57, CAPN10, ITPR2, LRRC61, CALR, SFRP4, CHD6, VCAN, DDT, CTAGE1, AKR1C4, FRAS1, SLC10A5, COLEC12, RABL2A, GULP1, ADGRF5, SLC25A29, OR51E1, PSMA7,
PCED1B, PDCD4, UGT2B4, SERPINF2, UBL3, GGTLC3, DYTN, STMN1, GABRB3, EYA3, GOLPH3L, CTAGE9, CFC1, PCLO, ACKR3, TMEM131L, FAM110B, SCARB1, MARCKSL1, ABCA2, CKAP5, LOXL1, TMEFF2, REPIN1, ST8SIA1,
MT2A, AKAP9, D2HGDH, PLCH1, TNFAIP2, KCNQ2, COL27A1, IQGAP3, HLA-DRB5, H2AC8, IL5RA, TMEM121, HPGD, BCHE, VNN1, COL8A2, DEPTOR, DNMT3A, SLC26A3, NUDT4, CLDN3, EPB41L5, DOCK6, NOMO2, DEGS1,
DLX1, SARAF, HSP90AA4P, SLCO5A1, DDTL, KCNJ2, ALG10, COL6A3, FHIP1B, ABCC4, MATK, TXNDC16, PROB1, HOXC5, UGT2A3, ATP6V0E2, SETSIP, EIF5B, MYH10, SPCS3, FBXL7, CHRNA7, GSTA5, ADAMTS8, MOCS3,
EMILIN2, COL9A3, MAP2, ZNF385B
